# pyruvate dehydrogenase (acetyl-transferring) activity

Organism: Dictyostelium discoideum
Source: Gene Ontology annotations
Aspect: molecular function
Evidence codes: IBA biological aspect of ancestor; IEA electronic annotation; ISS sequence or structural similarity

Catalysis of the reaction: N(6)-[(R)-lipoyl]-L-lysyl-[protein] + pyruvate + H+ = N(6)-[(R)-S(8)-acetyldihydrolipoyl]-L-lysyl-[protein] + CO2.

Genes annotated directly (2):
- pdhA (pyruvate dehydrogenase E1 alpha subunit): enables, IEA; ISS; IBA
- pdhB (pyruvate dehydrogenase E1 beta subunit): enables, IEA; ISS; IBA

Identifier: GO:0004739
Synonyms: pyruvate dehydrogenase (lipoamide) activity
Parent terms: is a oxidoreductase activity, acting on the aldehyde or oxo group of donors, disulfide as acceptor
